non-functioning pancreatic endocrine tumor
Danio rerio, Alliance of Genome Resources disease annotations

Identifier: DOID:7698
Synonyms: Non-functioning endocrine pancreatic tumors
Parent terms: is a pancreatic cancer; is a islet cell tumor
Evidence codes: IEA electronic annotation

Associated genes (2):
- cdk4 (cyclin dependent kinase 4): marker via orthology, IEA based on CDK4 (Hsa)
- cdk6 (cyclin dependent kinase 6): marker via orthology, IEA based on CDK6 (Hsa)
